pyrroline-5-carboxylate reductase activity (GO:0004735)
Mus musculus, miEAA, GO Annotations indirect mature

microRNAs (13):
- mmu-miR-5119
- mmu-miR-582-5p
- mmu-miR-139-5p
- mmu-miR-495-3p
- mmu-miR-10b-5p
- mmu-miR-339-5p
- mmu-miR-706
- mmu-miR-652-3p
- mmu-miR-665-3p
- mmu-miR-10a-5p
- mmu-miR-3082-5p
- mmu-miR-1192
- mmu-miR-5135
